Organism: Homo sapiens
Source: miEAA, NPInter mature

microRNAs (69):
hsa-miR-300, hsa-miR-223-3p, hsa-miR-7-2-3p, hsa-miR-1283, hsa-miR-520d-3p, hsa-miR-548d-3p, hsa-miR-522-3p, hsa-miR-29b-2-5p, hsa-miR-331-3p, hsa-miR-1197, hsa-miR-543, hsa-miR-181d-5p, hsa-miR-1206, hsa-miR-381-3p, hsa-miR-203a-3p, hsa-miR-524-3p, hsa-miR-214-3p, hsa-miR-548w, hsa-miR-570-3p, hsa-miR-181b-5p, hsa-miR-548a-5p, hsa-miR-499a-3p, hsa-miR-548l, hsa-miR-323a-3p, hsa-miR-514b-3p,
hsa-miR-96-3p, hsa-miR-4262, hsa-miR-2110, hsa-miR-873-5p, hsa-miR-376b-3p, hsa-miR-548c-3p, hsa-miR-616-3p, hsa-miR-1255b-5p, hsa-miR-1305, hsa-miR-551b-3p, hsa-miR-224-3p, hsa-miR-493-3p, hsa-miR-181a-3p, hsa-miR-520g-3p, hsa-miR-548b-3p, hsa-miR-520h, hsa-miR-7-1-3p, hsa-miR-146a-3p, hsa-miR-302c-3p, hsa-miR-512-3p, hsa-miR-425-3p, hsa-miR-492, hsa-miR-548i, hsa-miR-335-3p, hsa-miR-590-3p,
hsa-miR-559, hsa-miR-376a-3p, hsa-miR-373-3p, hsa-miR-579-3p, hsa-miR-323b-3p, hsa-miR-655-3p, hsa-miR-181c-3p, hsa-miR-548h-5p, hsa-miR-1265, hsa-miR-505-3p, hsa-miR-129-2-3p, hsa-miR-761, hsa-miR-548k, hsa-miR-548j-5p, hsa-miR-100-3p, hsa-miR-877-3p, hsa-miR-148b-3p, hsa-miR-1255a, hsa-miR-514a-3p

microRNA set: PSMD10
